Relations of Homo sapiens LYPD6B in curated interaction databases, through Pathway Commons

LYPD6B interacts with ADAMTS7 (BioGRID) [PMID 33961781]; AMY1A (BioGRID) [PMID 33961781]; AMY1B (BioGRID) [PMID 33961781]; AMY1C (BioGRID) [PMID 33961781]; CDK5RAP3 (BioGRID) [PMID 20164180]; CHRD (BioGRID) [PMID 33961781]; COL6A1 (BioGRID) [PMID 33961781]; CST4 (BioGRID) [PMID 33961781]; DCAF6 (BioGRID) [PMID 33961781]; ERGIC1 (BioGRID) [PMID 33961781]; ERP44 (BioGRID) [PMID 33961781]; FBLN1 (BioGRID) [PMID 33961781]; FCGBP (BioGRID) [PMID 33961781]; IDE (BioGRID) [PMID 33961781]; KCMF1 (BioGRID) [PMID 33961781]; LAMB2 (BioGRID) [PMID 33961781]; MIB2 (BioGRID) [PMID 33961781]; MKLN1 (BioGRID) [PMID 33961781]; MYCBP2 (BioGRID) [PMID 33961781]; PLXDC2 (BioGRID) [PMID 33961781]; PROM1 (IntAct) [PMID 23084749]; PRPS1 (BioGRID) [PMID 33961781]; PSME4 (BioGRID) [PMID 33961781]; SEC11A (BioGRID) [PMID 33961781]; SEMA3B (BioGRID) [PMID 33961781].
LYPD6B interacts with SPCS2 (BioGRID) [PMID 33961781]; TCAF1 (BioGRID) [PMID 33961781]; TIMP2 (BioGRID) [PMID 33961781]; TRIM7 (BioGRID) [PMID 33961781]; TUBB7P (BioGRID) [PMID 33961781]; TUBB8 (BioGRID) [PMID 33961781]; UBR1 (BioGRID) [PMID 33961781]; UBR2 (BioGRID) [PMID 33961781]; UBR4 (BioGRID) [PMID 33961781]; UGGT2 (BioGRID) [PMID 33961781]; VMA21 (BioGRID) [PMID 32296183]; VWDE (BioGRID) [PMID 33961781]; ZMYM4 (BioGRID) [PMID 33961781]; ZNF195 (BioGRID) [PMID 33961781].